Compound: OMEPRAZOLE MAGNESIUM
Species: Homo sapiens
Database: DGIdb

Targets (4):
- KDM4A (lysine demethylase 4A): DTC
- ATP4A (ATPase H+/K+ transporting subunit alpha): inhibitor; ChEMBL
- ATP4B (ATPase H+/K+ transporting subunit beta): inhibitor; ChEMBL
- EHMT2 (euchromatic histone lysine methyltransferase 2): DTC
